PRKD2 (protein kinase D2)
Homo sapiens, KEA3, STRING library

Content: functional partners from STRING

Associated proteins (340):
ARF6, FAHD1, AKAP6, WDR3, NOL3, AQP9, SRP72, PAK4, ATF4, TRIM38, BRD8, HDAC9, LRBA, ITGB4, FAU, RAC2, PRKCD, INS, PLCB2, NEDD8, GAB3, FRRS1, TRIM24, IQSEC1, ITGB5,
UCK1, PLCZ1, CD151, NRBP1, MAPK8IP3, FMNL3, MYH9, TMPRSS4, OGFOD1, NEDD8-MDP1, PLCB3, DGUOK, JPH1, PLCE1, CCDC88B, CEACAM20, PLCH1, UBBP4, UBQLN2, PCDHGB6, MED24, F11R, SLC5A5, NIF3L1, CYB561D1,
GABPA, CARD11, ATF1, TCIRG1, ITGB6, CREB3, FUT7, URAD, STRN4, POGZ, AMOTL2, SIRPG, PPP5C, ARPC5, ITGBL1, SSH1, EXOC2, ACCS, CIMAP1D, TIAM2, IKBKG, ITGB8, RHOC, DACT3, CTRB2,
OSBP, PLCG2, ISG15, EVA1C, SDK1, MBOAT2, SMARCE1, UBQLN1, PLCB1, PLXNA3, BCL3, YWHAH, CNNM1, PTPN6, NR4A1, SCIMP, CDH3, ARMC5, ORMDL1, CSNK1A1, PLCG1, RNLS, CLECL1, RTCA, NEK8,
NGEF, FRMPD3, ESYT1, PRAMEF19, BOLA2, STAB2, CD226, RPS27A, P2RY6, OPA3, RFFL, CMTM4, CREB3L1, PRKCA, RIOK3, RHOT2, PRKCG, TRPC6, SNW1, SP140, ZFHX2, ITGB1, SH2B3, NAA50, CSE1L,
MBOAT1, PXN, SUOX, PLCD4, DGAT1, RBM17, CREB1, MMEL1, UMOD, CREB3L4, TMPRSS3, CFLAR, SYNJ2BP, TUBGCP4, CDC7, PCNX1, S100A4, CRTAP, PNRC2, S1PR3, UBD, PLEKHA3, NRIP1, PHYHIP, CSNK1E,
POLR2I, CLEC16A, SEMA3F, EDF1, GLIS3, P2RY14, MYO1G, NUS1, SIK2, TGOLN2, TTBK1, SEC23IP, SARM1, PHKB, NBEAL2, NRBF2, FKRP, SEMA4C, A1BG-AS1, YAF2, SYT2, GLYCTK, SNAI3, PLCL1, ADAMTS7,
ATF2, NF1, DNTTIP2, CEP350, SEMA4B, UBL4A, RAD23A, MGAT4C, IFNAR1, LIM2, PCDHGA9, ASAP1, VASP, NR0B2, PKIG, PARP14, PLEKHA4, PLEK, SLC31A1, NPAS2, IL18R1, OSBP2, MAVS, PRKD1, VRK2,
ACOXL, PANK1, HSP90AA1, HDAC5, MAP3K14, ZNF580, WIPI2, PRKD3, ARFIP1, SKAP2, YAP1, NABP2, CDNF, FBXO34, PIP4K2B, UBL7, ARHGAP21, GPR35, CYP7B1, PARP15, MRPS34, RPRD1B, APPL1, NGRN, TRIM14,
RAP1B, RNF8, IL18RAP, UBQLNL, RAP1A, SMARCAL1, CREB3L2, PPCS, MPZL2, ZG16B, CNOT12, UBB, CCKBR, FOXO3, SATB2, ARF5, TAGAP, EPB41L5, FFAR2, IRF4, CERT1, GRAMD1B, CHD8, AFF3, CLEC2D,
TSC22D4, CREB3L3, GPR183, MAGI3, GAST, LPCAT1, ITGB7, POU2F1, PSMG1, OASL, JUN, PRKCB, COL4A6, XPO1, SOAT2, RAB11FIP1, ITGB2, SMAGP, CUEDC2, TPSB2, REEP4, DEXI, ARF1, TFEC, ARHGAP35,
SQSTM1, ADGRG7, RAD23B, CTTN, PLCB4, POU2F2, TENT5A, AMPD2, COLGALT2, PANK3, SNX27, FOXO1, TRIM6, IP6K1, SAE1, MCOLN2, DTX3, CDK10, ITGB3, RSPH6A, KANK2, NCKIPSD, CNOT1, KLK9, COTL1,
NCOR2, PFKFB2, TDG, PPM1L, PI4K2B, BABAM1, ITGB1BP1, HOXB8, ECE1, PIK3C2G, MYO1F, ECEL1, ZFAND4, SNRPD2, BMAL1, RTN2, PDLIM2, HDAC7, GPR65, CREB5, CGAS, PLCD3, UBQLN3, UBASH3A, RAB5C,
PTBP1, PLCH2, UBQLN4, PLCD1, LPCAT3, MRPL40, UBC, RIN1, MAP1B, ATF6B, ECHDC1, UBL4B, BOLA2B, TARDBP, PLCL2
